# carbohydrate homeostasis (GO:0033500)

Organism: Drosophila melanogaster
Source: FlyEnrichr library GO Biological Process GeneRIF
Set type: genes linked to the term through PubMed papers that mention both

Genes (9):
- Akh (Adipokinetic hormone)
- Crz (Corazonin)
- CrzR (Corazonin receptor)
- hpo (hippo)
- Ir60b (Ionotropic receptor 60b)
- POSH (Plenty of SH3s)
- Sap-r (Saposin-related)
- Sik3 (Salt-inducible kinase 3)
- Sulf1 (Sulfated)
